# long-chain fatty acid catabolic process

Organism: Homo sapiens
Source: Harmonizome dataset GO Biological Process Annotations 2023
Set type: biological process
Association: gene-biological process associations from curated gene annotations
Measurement: association by literature curation

The chemical reactions and pathways resulting in the breakdown of long-chain fatty acids, a fatty acid with a chain length between C13 and C22. (Gene Ontology, GO_0042758)

Genes (7):
- CYP4F12 (cytochrome P450 family 4 subfamily F member 12)
- ACADL (acyl-CoA dehydrogenase long chain)
- AIG1 (androgen induced 1)
- ADTRP (androgen dependent TFPI regulating protein)
- CYP4F2 (cytochrome P450 family 4 subfamily F member 2)
- GLYATL2 (glycine-N-acyltransferase like 2)
- ABCD1 (ATP binding cassette subfamily D member 1)

Link: http://amigo.geneontology.org/amigo/term/GO_0042758
